Relations of Homo sapiens FXR1 in curated interaction databases, through Pathway Commons

FXR1 interacts with AATF (BioGRID) [PMID 31363146]; ABI1 (IntAct/BioGRID) [PMID 21653829]; ACLY (IntAct/BioGRID) [PMID 21653829]; ACOT7 (IntAct/BioGRID) [PMID 21653829]; ACTB (IntAct/BioGRID) [PMID 21653829]; ACTG1 (IntAct/BioGRID) [PMID 21653829]; ACTN1 (IntAct/BioGRID) [PMID 21653829]; ACTN2 (IntAct/BioGRID) [PMID 21653829]; ADAMTSL4 (IntAct/BioGRID) [PMID 21653829]; AGO1 (BioGRID) [PMID 29395067]; AGO2 (IntAct/BioGRID) [PMID 17932509, 29395067]; AHCY (IntAct/BioGRID) [PMID 21653829, 28877994]; AKAP9 (BioGRID) [PMID 35271311]; ALAS1 (IntAct/BioGRID) [PMID 21653829]; ALG13 (BioGRID) [PMID 29395067]; ANKHD1 (BioGRID) [PMID 29395067]; ANKRD17 (BioGRID) [PMID 29395067]; ANKRD40 (IntAct/BioGRID) [PMID 21653829]; ANKS3 (IntAct/BioGRID) [PMID 21653829]; ANLN (BioGRID) [PMID 31586073]; AP1M1 (IntAct/BioGRID) [PMID 32296183]; AP2A1 (BioGRID) [PMID 29395067]; AP2A2 (BioGRID) [PMID 29395067]; AP2B1 (BioGRID) [PMID 29395067]; AP2M1 (IntAct/BioGRID) [PMID 21653829, 29395067].
FXR1 interacts with APC2 (IntAct/BioGRID) [PMID 21653829]; API5 (BioGRID) [PMID 27684187]; AR (BioGRID) [PMID 32814769]; ARHGAP22 (IntAct/BioGRID) [PMID 21653829]; ARHGEF7 (IntAct/BioGRID) [PMID 21653829]; ATG16L1 (BioGRID) [PMID 30196744]; ATN1 (IntAct/BioGRID) [PMID 21653829]; ATXN2 (BioGRID) [PMID 29395067]; ATXN2L (BioGRID) [PMID 29395067]; AURKB (BioGRID) [PMID 31586073]; AXIN1 (IntAct/BioGRID) [PMID 21653829]; AXIN2 (IntAct/BioGRID) [PMID 21653829]; B2M (IntAct) [PMID 28169297]; BAP1 (BioGRID) [PMID 35446349]; BCKDK (IntAct/BioGRID) [PMID 21653829]; BCLAF1 (IntAct/BioGRID) [PMID 26496610, 29395067]; BEND5 (IntAct/BioGRID) [PMID 21653829]; BHLHE40 (IntAct/BioGRID) [PMID 21653829]; BICD1 (IntAct/BioGRID) [PMID 21653829]; BIRC3 (BioGRID) [PMID 30948266]; BLK (IntAct/BioGRID) [PMID 32296183]; BLTP3B (IntAct/BioGRID) [PMID 21653829]; BMI1 (IntAct/BioGRID) [PMID 24457600, 34316702]; BRD4 (BioGRID) [PMID 31239290]; BRD7 (BioGRID) [PMID 30940648].
FXR1 interacts with BTBD2 (IntAct/BioGRID) [PMID 21653829]; BTBD6 (IntAct/BioGRID) [PMID 21653829]; BTF3 (BioGRID) [PMID 33644029]; BTRC (BioGRID) [PMID 36199071]; BYSL (IntAct/BioGRID) [PMID 32296183]; C10orf88 (BioGRID) [PMID 33961781]; C1QBP (IntAct/BioGRID) [PMID 21653829, 29395067, 32877691]; C1orf35 (IntAct/BioGRID) [PMID 32296183]; C9orf78 (BioGRID) [PMID 35241646]; CA10 (IntAct/BioGRID) [PMID 21653829]; CACTIN-AS1 (IntAct/BioGRID) [PMID 21653829]; CALCOCO1 (IntAct/BioGRID) [PMID 21653829]; CAMK2A (IntAct/BioGRID) [PMID 21653829]; CAMK2B (IntAct/BioGRID) [PMID 21653829]; CAMK2G (IntAct/BioGRID) [PMID 21653829]; CAND1 (IntAct/BioGRID) [PMID 21145461]; CAPN3 (IntAct/BioGRID) [PMID 21653829]; CAPRIN1 (IntAct/BioGRID) [PMID 21653829, 24778252, 29395067]; CAPRIN2 (BioGRID) [PMID 29395067]; CBS (IntAct/BioGRID) [PMID 21653829]; CBX8 (IntAct/BioGRID) [PMID 32296183]; CCAR2 (IntAct/BioGRID) [PMID 21653829]; CCBE1 (IntAct/BioGRID) [PMID 21653829]; CCDC14 (DIP) [PMID 26297806]; CCDC187 (BioGRID) [PMID 32296183].
FXR1 interacts with CCDC8 (BioGRID) [PMID 24711643]; CCDC92 (IntAct/BioGRID) [PMID 21653829]; CCDC93 (IntAct/BioGRID) [PMID 26496610]; CCN3 (IntAct/BioGRID) [PMID 21653829]; CCNA2 (IntAct/BioGRID) [PMID 26496610]; CCNB1 (IntAct/BioGRID) [PMID 26496610, 29395067]; CCNF (BioGRID) [PMID 33729478, 36114006]; CCP110 (IntAct) [PMID 35709258]; CD6 (BioGRID) [PMID 33961781]; CDC123 (IntAct/BioGRID) [PMID 21653829]; CDC7 (IntAct/BioGRID) [PMID 32296183]; CDK18 (IntAct/BioGRID) [PMID 26496610, 32296183]; CDKL3 (IntAct/BioGRID) [PMID 32296183]; CDR2 (IntAct/BioGRID) [PMID 21653829]; CDYL (IntAct/BioGRID) [PMID 21653829]; CECR2 (BioGRID) [PMID 31753913]; CEP126 (IntAct/BioGRID/HPRD) [PMID 16169070]; CEP135 (IntAct) [PMID 35709258]; CEP170P1 (IntAct/BioGRID) [PMID 26496610]; CEP192 (IntAct) [PMID 35709258]; CEP63 (IntAct/DIP/BioGRID) [PMID 26297806, 35709258, 35989368]; CEP72 (IntAct/BioGRID) [PMID 21653829]; CEP89 (IntAct/BioGRID) [PMID 21653829]; CFTR (IntAct) [PMID 36012204]; CHMP4C (BioGRID) [PMID 31586073].
FXR1 interacts with CHRD (IntAct/BioGRID) [PMID 21653829]; CIR1 (IntAct/BioGRID) [PMID 21653829]; CIT (BioGRID) [PMID 31586073]; CLEC14A (BioGRID) [PMID 23979707]; CLTA (BioGRID) [PMID 35271311]; CLU (IntAct/BioGRID) [PMID 26496610]; CMTR1 (BioGRID) [PMID 30320910]; COIL (IntAct/BioGRID) [PMID 21653829]; COPS5 (IntAct/BioGRID) [PMID 21145461]; CORO1A (IntAct/BioGRID) [PMID 21653829]; CORO1B (IntAct/BioGRID) [PMID 21653829]; CORO6 (IntAct/BioGRID) [PMID 21653829]; CPEB4 (BioGRID) [PMID 29395067]; CPLANE1 (IntAct/BioGRID) [PMID 21653829]; CPSF6 (BioGRID) [PMID 35194031]; CRMP1 (IntAct/BioGRID/HPRD) [PMID 16169070]; CSDE1 (BioGRID) [PMID 29395067]; CSNK2A1 (IntAct/BioGRID) [PMID 22113938]; CSNK2B (IntAct/BioGRID) [PMID 21653829]; CTBP1 (IntAct) [PMID 31041561]; CTTN (IntAct) [PMID 28877994]; CUL1 (BioGRID) [PMID 29142209]; CUL3 (IntAct/BioGRID) [PMID 21145461]; CUL4A (BioGRID) [PMID 32235678]; CUL7 (BioGRID) [PMID 24711643].
FXR1 interacts with CWF19L2 (IntAct/BioGRID) [PMID 32296183]; CYFIP1 (BioGRID/HPRD) [PMID 11438699]; CYFIP2 (IntAct/BioGRID/HPRD) [PMID 11438699]; DCTD (IntAct/BioGRID) [PMID 21653829]; DCTN1 (IntAct/BioGRID) [PMID 21653829]; DCTN2 (IntAct/DIP/BioGRID) [PMID 21653829, 26297806]; DCTPP1 (IntAct/BioGRID) [PMID 21653829]; DDRGK1 (BioGRID) [PMID 32807901]; DDX1 (BioGRID) [PMID 29395067]; DDX39B (BioGRID) [PMID 35973989]; DDX3X (BioGRID) [PMID 29395067]; DDX50 (BioGRID) [PMID 29395067]; DDX6 (IntAct/BioGRID) [PMID 29395067, 32296183]; DEAF1 (IntAct/BioGRID) [PMID 21653829]; DHX15 (IntAct/BioGRID) [PMID 32296183]; DHX57 (BioGRID) [PMID 29395067]; DICER1 (IntAct) [PMID 21858095]; DNAJA3 (IntAct/BioGRID) [PMID 21653829]; DNM2 (IntAct/BioGRID) [PMID 21653829]; DOT1L (BioGRID) [PMID 35850772]; DUSP6 (IntAct/BioGRID) [PMID 31980649]; DYNLL1 (BioGRID) [PMID 35989368]; E2F4 (BioGRID) [PMID 35253629]; ECH1 (IntAct/BioGRID) [PMID 21653829]; ECHS1 (IntAct/BioGRID) [PMID 21653829].
FXR1 interacts with ECM1 (IntAct/BioGRID) [PMID 21653829]; EDC4 (IntAct/BioGRID) [PMID 21653829]; EFEMP2 (IntAct/BioGRID) [PMID 21653829]; EFTUD2 (BioGRID) [PMID 28515276]; EGFL7 (IntAct/BioGRID) [PMID 21653829]; EIF3A (IntAct/BioGRID) [PMID 21653829]; EIF4ENIF1 (BioGRID) [PMID 29395067]; EIF4G1 (IntAct) [PMID 23974796]; ELAVL1 (BioGRID) [PMID 19322201]; ELOA (IntAct/BioGRID) [PMID 32296183]; EMC1 (BioGRID) [PMID 27342126]; EML1 (IntAct/BioGRID) [PMID 21653829]; ENO1 (IntAct/BioGRID) [PMID 21653829]; EP300 (BioGRID) [PMID 33742100]; ERCC3 (IntAct) [PMID 32296183]; ERCC6 (BioGRID) [PMID 31722399]; ERG28 (IntAct/BioGRID/HPRD) [PMID 16169070]; ERVFRD-1 (IntAct/BioGRID) [PMID 21653829]; ESCO2 (IntAct/BioGRID) [PMID 32296183]; ESR1 (BioGRID) [PMID 33731348]; EVL (IntAct/BioGRID) [PMID 21653829]; EZH2 (BioGRID) [PMID 27634302, 36517590]; FAM120A (BioGRID) [PMID 29395067]; FAM161A (IntAct/BioGRID) [PMID 32296183]; FAM90A1 (IntAct/BioGRID) [PMID 32296183].
FXR1 interacts with FBLN1 (IntAct/BioGRID) [PMID 21653829]; FBXO4 (BioGRID) [PMID 29142209, 36329064]; FBXW7 (BioGRID) [PMID 33658012]; FGR (IntAct/BioGRID) [PMID 31980649]; FLAD1 (IntAct/BioGRID) [PMID 21653829]; FLNA (IntAct/BioGRID) [PMID 21653829]; FLNB (IntAct/BioGRID) [PMID 21653829]; FMR1 (IntAct/BioGRID/HPRD) [PMID 7489725, 8668200, 21653829, 24778252, 24981860, 26186194 and 5 more]; FOXM1 (BioGRID) [PMID 35738876]; FOXQ1 (IntAct/BioGRID) [PMID 25609649]; FOXS1 (IntAct/BioGRID) [PMID 25609649]; FTH1 (IntAct/BioGRID) [PMID 21653829]; FUBP3 (BioGRID) [PMID 29395067]; FUS (IntAct) [PMID 27460707]; FXR2 (IntAct/BioGRID/HPRD) [PMID 7489725, 8668200, 11438699, 21653829, 24778252, 24981860 and 3 more]; FZR1 (BioGRID) [PMID 33306668]; G3BP1 (IntAct/BioGRID) [PMID 26777405, 29395067, 34901782]; G3BP2 (BioGRID) [PMID 29395067, 35271311]; GAS2L2 (IntAct) [PMID 32296183]; GBP2 (IntAct/BioGRID/HPRD) [PMID 16169070]; GFAP (IntAct/BioGRID) [PMID 21653829]; GIGYF2 (BioGRID) [PMID 20696395]; GLDC (BioGRID) [PMID 34244482]; GLE1 (BioGRID) [PMID 29395067]; GLI1 (IntAct/BioGRID) [PMID 25609649].
FXR1 interacts with GLYR1 (IntAct/BioGRID) [PMID 21653829]; GOLGA2 (IntAct/BioGRID) [PMID 21653829]; GOLGA3 (IntAct/BioGRID) [PMID 21653829]; GPSM2 (IntAct/BioGRID) [PMID 21653829]; GPSM3 (BioGRID) [PMID 33961781]; GRB10 (IntAct/BioGRID) [PMID 31980649]; GRIP1 (IntAct/BioGRID) [PMID 21653829]; GRIP2 (IntAct/BioGRID) [PMID 21653829]; GRIPAP1 (IntAct/BioGRID) [PMID 21653829]; GSK3A (BioGRID) [PMID 27684187]; GSK3B (BioGRID) [PMID 29142209]; H1-2 (IntAct/BioGRID) [PMID 30021884]; H1-5 (IntAct/BioGRID) [PMID 30021884]; HABP4 (IntAct) [PMID 21771594]; HCK (IntAct/BioGRID) [PMID 31980649]; HDAC2 (BioGRID) [PMID 30737378]; HDAC5 (BioGRID) [PMID 21081666]; HDLBP (BioGRID) [PMID 36244648]; HELZ (BioGRID) [PMID 29395067]; HIVEP1 (IntAct/BioGRID) [PMID 21653829]; HLA-DRB5 (IntAct/BioGRID) [PMID 21653829]; HMG20A (IntAct/BioGRID) [PMID 21653829]; HNRNPH1 (BioGRID) [PMID 26760575]; HNRNPH2 (IntAct/BioGRID) [PMID 21653829]; HNRNPM (IntAct/BioGRID) [PMID 21653829].
FXR1 interacts with HNRNPUL1 (IntAct/BioGRID) [PMID 21653829]; HOMER2 (IntAct/BioGRID) [PMID 21653829]; HOMER3 (IntAct/BioGRID) [PMID 21653829]; HPRT1 (IntAct/BioGRID) [PMID 21653829]; HSPA1A (BioGRID) [PMID 32687490]; HSPA1B (BioGRID) [PMID 32687490]; HSPA7 (BioGRID) [PMID 32687490]; HSPA8 (BioGRID) [PMID 32687490]; HSPB1 (IntAct/BioGRID) [PMID 21653829, 25277244]; HTRA2 (IntAct/BioGRID) [PMID 31617661]; HTRA4 (IntAct/BioGRID) [PMID 31470122]; IFI16 (BioGRID) [PMID 25693804, 31665637]; IK (IntAct/BioGRID) [PMID 21653829]; IMMP1L (IntAct/BioGRID) [PMID 31617661]; IMMP2L (IntAct/BioGRID) [PMID 31617661]; IMPDH2 (IntAct/BioGRID) [PMID 21653829]; INA (IntAct/BioGRID) [PMID 21653829]; INAVA (IntAct/BioGRID) [PMID 29420262]; JAKMIP1 (IntAct/BioGRID) [PMID 21653829]; JUN (IntAct) [PMID 25609649]; KAZN (IntAct/BioGRID) [PMID 21653829]; KCNN1 (IntAct/BioGRID) [PMID 21653829]; KCTD1 (IntAct/BioGRID) [PMID 21653829]; KCTD10 (BioGRID) [PMID 31280863]; KCTD13 (IntAct/BioGRID) [PMID 21653829].
FXR1 interacts with KHDRBS1 (IntAct/BioGRID) [PMID 21653829]; KHDRBS3 (IntAct/BioGRID) [PMID 21653829]; KIAA1549L (IntAct/BioGRID) [PMID 21653829]; KIAA1671 (BioGRID) [PMID 29395067]; KIF14 (BioGRID) [PMID 29395067, 31586073]; KIF17 (IntAct/BioGRID) [PMID 21653829]; KIF20A (BioGRID) [PMID 31586073]; KIF23 (BioGRID) [PMID 31586073]; KIF9 (IntAct/BioGRID) [PMID 32296183]; KRT18 (IntAct/BioGRID) [PMID 21653829]; L1TD1 (IntAct) [PMID 25702638]; LAP3 (IntAct/BioGRID) [PMID 21653829]; LARP1B (BioGRID) [PMID 29395067]; LARP4 (BioGRID) [PMID 29395067]; LARP4B (BioGRID) [PMID 29395067]; LGALS3BP (IntAct/BioGRID) [PMID 28514442, 33961781]; LIN28A (IntAct) [PMID 34816099]; LNX1 (IntAct/BioGRID) [PMID 32296183]; LOXL2 (BioGRID) [PMID 31409639]; LRIF1 (BioGRID/HPRD) [PMID 16169070]; LRRC59 (BioGRID) [PMID 32788342, 34079125]; LRSAM1 (IntAct/BioGRID) [PMID 21653829]; LRWD1 (BioGRID) [PMID 24778252, 31160578]; LSM12 (BioGRID) [PMID 29395067]; LSM14A (BioGRID) [PMID 29395067].
FXR1 interacts with LUC7L (BioGRID) [PMID 26186194]; LUC7L2 (IntAct/BioGRID/HPRD) [PMID 16169070, 21653829]; LUZP1 (BioGRID) [PMID 29395067]; LZTS2 (IntAct/BioGRID) [PMID 21653829]; MAD1L1 (IntAct/BioGRID) [PMID 21653829]; MAFB (BioGRID) [PMID 31822558]; MAGEA4 (IntAct/BioGRID) [PMID 26186194, 28514442, 33961781]; MAGED1 (IntAct/BioGRID) [PMID 21653829]; MAGOH (IntAct/BioGRID) [PMID 32296183]; MAGOHB (IntAct/BioGRID) [PMID 32296183]; MAPK7 (IntAct/BioGRID) [PMID 21653829]; MAPK8IP3 (IntAct/BioGRID) [PMID 21653829]; MAPKBP1 (IntAct/BioGRID) [PMID 21653829]; MAPRE1 (BioGRID) [PMID 35271311]; MAPT (IntAct/BioGRID) [PMID 35063084, 36634849]; MAX (BIND) [PMID 12808131]; MBIP (IntAct/BioGRID) [PMID 21653829]; MCRIP1 (BioGRID) [PMID 29395067]; MCRIP2 (BioGRID) [PMID 29395067]; MCRS1 (IntAct/BioGRID) [PMID 21653829, 32296183]; MDP1 (BioGRID) [PMID 28675297]; MED18 (BioGRID) [PMID 35271311]; MEN1 (BioGRID) [PMID 35850772]; MEX3B (BioGRID) [PMID 29395067]; MFAP1 (IntAct/BioGRID) [PMID 32296183].
FXR1 interacts with MIA3 (BioGRID) [PMID 29395067]; MLLT1 (BioGRID) [PMID 21653829]; MLLT11 (IntAct) [PMID 21653829]; MOAP1 (IntAct/BioGRID) [PMID 21653829]; MSANTD3 (IntAct/BioGRID) [PMID 21653829]; MTDH (IntAct/BioGRID) [PMID 34591612]; MTUS2 (IntAct/BioGRID) [PMID 21653829]; MVP (IntAct/BioGRID) [PMID 21653829]; MX1 (IntAct/BioGRID) [PMID 21653829]; MYC (BioGRID) [PMID 29467282, 35013218]; MYCN (BioGRID) [PMID 35013218]; MYH10 (IntAct/BioGRID) [PMID 21653829]; MYH7B (IntAct/BioGRID) [PMID 26496610]; MYH9 (IntAct/BioGRID) [PMID 21653829]; MYL6 (BioGRID) [PMID 35194031]; MYO1C (BioGRID) [PMID 35271311]; MYO5B (IntAct/BioGRID) [PMID 21653829]; N4BP3 (IntAct/BioGRID) [PMID 21653829]; NAPA (IntAct) [PMID 28877994]; NAPG (IntAct) [PMID 28877994]; NBPF15 (IntAct/BioGRID) [PMID 21653829]; NCL (HPRD) [PMID 11438699]; NECAB2 (IntAct/BioGRID) [PMID 21653829]; NECAB3 (IntAct/BioGRID) [PMID 21653829]; NEFL (IntAct/BioGRID) [PMID 21653829].
FXR1 interacts with NEIL3 (BioGRID) [PMID 35031058]; NFATC1 (BioGRID) [PMID 27637333]; NFX1 (BioGRID) [PMID 29395067]; NKD2 (IntAct/BioGRID) [PMID 21653829]; NME1 (IntAct/BioGRID) [PMID 21653829]; NME2 (IntAct/BioGRID) [PMID 21653829]; NME3 (IntAct/BioGRID) [PMID 21653829]; NONO (IntAct/BioGRID) [PMID 21653829]; NOP56 (IntAct/BioGRID) [PMID 26496610]; NR2C2 (BioGRID) [PMID 30463901]; NTRK1 (BioGRID) [PMID 25921289]; NUDCD2 (BioGRID) [PMID 32665550]; NUDT21 (BioGRID) [PMID 35194031]; NUFIP2 (BioGRID) [PMID 29395067]; NUPR1 (BioGRID) [PMID 32780723]; OCRL (BioGRID) [PMID 29395067]; ODF2 (IntAct) [PMID 35709258]; ORC2 (BioGRID) [PMID 24778252, 31160578, 33961781, 35271311]; OTUD4 (BioGRID) [PMID 29395067]; PABPC4 (BioGRID) [PMID 29395067]; PAFAH1B3 (IntAct/BioGRID) [PMID 21653829]; PAICS (IntAct/BioGRID) [PMID 21653829]; PCCB (IntAct/BioGRID) [PMID 21653829]; PCED1A (IntAct/BioGRID) [PMID 21653829]; PDE9A (IntAct/BioGRID) [PMID 21653829].
FXR1 interacts with PHB1 (BioGRID) [PMID 27025967]; PHC1 (IntAct) [PMID 21653829]; PHC1P1 (BioGRID) [PMID 21653829]; PHC2 (IntAct/BioGRID) [PMID 21653829]; PHGDH (IntAct) [PMID 28877994]; PHLDB1 (IntAct/BioGRID) [PMID 21653829]; PIBF1 (DIP) [PMID 26297806]; PINK1 (BioGRID) [PMID 31300519]; PINX1 (IntAct/BioGRID) [PMID 26186194, 28514442]; PKM (IntAct/BioGRID) [PMID 21653829]; PKP3 (BioGRID) [PMID 34416901]; PLEKHA4 (BioGRID) [PMID 31091453]; PLEKHA7 (IntAct) [PMID 28877994]; PLEKHO1 (IntAct/BioGRID) [PMID 28514442, 33961781]; PLK2 (IntAct/BioGRID) [PMID 26496610]; PML (IntAct/BioGRID) [PMID 21653829, 34795231]; PNMA1 (IntAct/BioGRID) [PMID 21653829]; POC5 (IntAct) [PMID 35709258]; PPHLN1 (IntAct/BioGRID) [PMID 21653829, 32296183]; PPP1R12C (IntAct/BioGRID) [PMID 21653829]; PRAM1 (IntAct/BioGRID) [PMID 32296183]; PRC1 (BioGRID) [PMID 31586073]; PRDM16 (BioGRID) [PMID 30462309]; PRKCD (IntAct/BioGRID) [PMID 26496610, 29395067]; PRKCSH (IntAct/BioGRID) [PMID 21653829].
FXR1 interacts with PRKD1 (IntAct/BioGRID) [PMID 31980649]; PRKD2 (BioGRID) [PMID 30652415]; PRKN (BioGRID) [PMID 35256949, 35509820]; PRMT1 (IntAct/BioGRID) [PMID 21653829, 29395067, 34728620]; PRPF18 (IntAct) [PMID 32296183]; PRPF31 (IntAct/BioGRID) [PMID 32296183]; PRR13 (IntAct/BioGRID) [PMID 21653829]; PRRC2A (BioGRID) [PMID 29395067]; PRRC2B (BioGRID) [PMID 29395067]; PRRC2C (BioGRID) [PMID 29395067]; PRSS23 (IntAct/BioGRID/HPRD) [PMID 16169070]; PSMC3 (IntAct/BioGRID) [PMID 21653829]; PSMC5 (IntAct/BioGRID) [PMID 21653829]; PSME1 (IntAct/BioGRID) [PMID 21653829]; PSME3 (IntAct/BioGRID) [PMID 21653829]; PSPC1 (IntAct/BioGRID) [PMID 21653829, 35271311]; PTP4A1 (BioGRID) [PMID 28675297]; PTP4A2 (BioGRID) [PMID 28675297]; PTPDC1 (BioGRID) [PMID 28675297]; PUM1 (BioGRID) [PMID 29395067]; PYCR1 (IntAct/BioGRID) [PMID 21653829]; PYCR2 (IntAct/BioGRID) [PMID 21653829]; PYCR3 (IntAct/BioGRID) [PMID 21653829]; R3HDM1 (BioGRID) [PMID 29395067]; RABAC1 (IntAct/BioGRID) [PMID 21653829].
FXR1 interacts with RACK1 (BioGRID) [PMID 35271311]; RAF1 (BioGRID) [PMID 36244648]; RALYL (IntAct/BioGRID) [PMID 21653829]; RANBP9 (BioGRID) [PMID 24778252]; RBM26 (IntAct/BioGRID) [PMID 21653829]; RBM39 (BioGRID) [PMID 28302793]; RBM45 (IntAct/BioGRID) [PMID 21653829]; RBMS1 (BioGRID) [PMID 29395067]; RBX1 (BioGRID) [PMID 29142209, 30349055]; RC3H1 (BioGRID) [PMID 29395067, 30209976]; RC3H2 (BioGRID) [PMID 29395067, 30209976]; RCBTB2 (BioGRID) [PMID 35271311]; RECQL4 (BioGRID) [PMID 29229926]; RHOA (BioGRID) [PMID 31871319]; RIF1 (IntAct) [PMID 16169070]; RIN3 (BioGRID) [PMID 32552912]; RNF113A (BioGRID) [PMID 35819319]; RNF214 (BioGRID) [PMID 29395067]; RNF41 (BioGRID) [PMID 29560723]; RPIA (IntAct/BioGRID) [PMID 21653829]; RPN1 (IntAct) [PMID 28877994]; RPRD1B (IntAct) [PMID 28877994]; RPS16 (BioGRID) [PMID 35271311]; RPS20 (BioGRID) [PMID 34079125]; RPSA (IntAct) [PMID 28877994].
FXR1 interacts with RRBP1 (IntAct) [PMID 28877994]; RRP8 (IntAct/BioGRID) [PMID 28514442, 33961781]; RSPRY1 (IntAct) [PMID 28877994]; RUSC2 (IntAct/BioGRID) [PMID 21653829]; SAFB (IntAct) [PMID 28877994]; SAFB2 (IntAct/BioGRID) [PMID 21653829]; SAMD1 (IntAct/BioGRID) [PMID 21653829]; SCMH1 (IntAct/BioGRID) [PMID 21653829]; SDC4 (IntAct) [PMID 28877994]; SDCCAG8 (IntAct/BioGRID) [PMID 24981860]; SEC13 (IntAct) [PMID 28877994]; SEC23A (IntAct) [PMID 28877994]; SEC23B (IntAct) [PMID 28877994]; SEC24C (IntAct) [PMID 28877994]; SECISBP2 (BioGRID) [PMID 29395067]; SEH1L (IntAct) [PMID 28877994]; SEMA7A (IntAct) [PMID 28877994]; SEPHS1 (IntAct) [PMID 28877994]; SEPTIN2 (IntAct/BioGRID) [PMID 21653829, 28877994]; SEPTIN7 (IntAct) [PMID 28877994]; SERBP1 (BioGRID) [PMID 34079125]; SERPINH1 (IntAct) [PMID 28877994]; SERTAD1 (IntAct/BioGRID) [PMID 21653829]; SET (IntAct) [PMID 28877994]; SETD1A (IntAct) [PMID 28877994].
FXR1 interacts with SF1 (IntAct) [PMID 28877994]; SF3B2 (IntAct/BioGRID) [PMID 21653829]; SF3B3 (IntAct) [PMID 23974796]; SFPQ (IntAct/BioGRID) [PMID 21653829, 28877994, 35271311]; SGF29 (IntAct) [PMID 28877994]; SGTA (IntAct) [PMID 28877994]; SH3GL1 (IntAct) [PMID 28877994]; SH3GL2 (IntAct/BioGRID) [PMID 21653829]; SH3GLB2 (IntAct/BioGRID) [PMID 21653829]; SH3KBP1 (IntAct) [PMID 28877994]; SHANK1 (IntAct/BioGRID) [PMID 21653829]; SHARPIN (IntAct/BioGRID) [PMID 21653829]; SHKBP1 (IntAct) [PMID 28877994]; SIPA1L3 (IntAct) [PMID 28877994]; SIRT6 (BioGRID) [PMID 34244565]; SIRT7 (BioGRID) [PMID 22586326]; SKP1 (BioGRID) [PMID 29142209]; SLAIN2 (IntAct/BioGRID) [PMID 26496610]; SLBP (IntAct) [PMID 28877994]; SLC48A1 (IntAct/BioGRID) [PMID 21653829]; SLIT1 (IntAct/BioGRID) [PMID 21653829]; SMG1 (BioGRID) [PMID 29395067]; SMG5 (BioGRID) [PMID 29395067]; SMG6 (BioGRID) [PMID 29395067]; SMG7 (BioGRID) [PMID 29395067].
FXR1 interacts with SMN1 (IntAct) [PMID 28877994]; SMN2 (IntAct) [PMID 28877994]; SMTN (IntAct) [PMID 28877994]; SMURF1 (BioGRID) [PMID 34662580]; SNCA (IntAct/BioGRID) [PMID 26496610, 36634849]; SNRNP70 (IntAct/BioGRID) [PMID 28877994, 29802200]; SNURF (IntAct/BioGRID) [PMID 21653829]; SNW1 (IntAct) [PMID 28877994]; SNX9 (IntAct) [PMID 28877994]; SOCS1 (IntAct/BioGRID) [PMID 31980649]; SORBS1 (IntAct) [PMID 28877994]; SORBS2 (IntAct) [PMID 28877994]; SORBS3 (IntAct/BioGRID) [PMID 21653829]; SOX5 (IntAct/BioGRID) [PMID 21653829]; SPECC1 (IntAct/BioGRID) [PMID 21653829]; SPINT1 (IntAct) [PMID 28877994]; SPOP (BioGRID) [PMID 32905556]; SPRY1 (IntAct/BioGRID) [PMID 21653829]; SPRY2 (IntAct/BioGRID) [PMID 21653829]; SPTAN1 (IntAct) [PMID 28877994]; SPTBN1 (IntAct) [PMID 28877994]; SQSTM1 (IntAct) [PMID 28877994]; SRC (IntAct) [PMID 28877994]; SRP72 (BioGRID) [PMID 35271311]; SRPK2 (IntAct/BioGRID) [PMID 32296183].
FXR1 interacts with SRRM2 (IntAct) [PMID 28877994]; SRRT (IntAct) [PMID 28877994]; SRSF1 (BioGRID) [PMID 35194031]; SRSF6 (BioGRID) [PMID 33961781]; SRSF7 (BioGRID) [PMID 35194031]; SRSF9 (BioGRID) [PMID 35194031]; SSNA1 (IntAct/BioGRID) [PMID 21653829]; SSR1 (IntAct) [PMID 28877994]; STAU1 (BioGRID) [PMID 30948266, 36232890]; STIP1 (BioGRID) [PMID 33239621]; STK16 (IntAct/BioGRID) [PMID 32296183]; STOML2 (IntAct) [PMID 28877994]; STON2 (IntAct) [PMID 28877994]; STRAP (BioGRID) [PMID 29395067]; STUB1 (IntAct/BioGRID) [PMID 21653829]; SUFU (IntAct/BioGRID) [PMID 32296183]; SUZ12 (BioGRID) [PMID 24457600]; SYT6 (IntAct/BioGRID) [PMID 32296183]; TACC2 (IntAct/BioGRID) [PMID 21653829]; TAF1 (BIND) [PMID 12808131]; TASOR2 (IntAct/BioGRID) [PMID 21653829]; TBC1D22B (IntAct/BioGRID) [PMID 32296183]; TCEA2 (IntAct/BioGRID) [PMID 32296183]; TDRD3 (IntAct/BioGRID) [PMID 18664458, 24778252, 24981860, 29395067]; TDRD7 (IntAct/BioGRID) [PMID 21653829].
FXR1 interacts with THOC1 (IntAct/BioGRID) [PMID 26496610]; THOC2 (IntAct/BioGRID) [PMID 26496610]; TLE5 (IntAct/BioGRID) [PMID 21653829]; TMEM276 (IntAct/BioGRID) [PMID 21653829]; TMPO (IntAct/BioGRID) [PMID 21653829]; TNFAIP1 (IntAct/BioGRID) [PMID 21653829]; TNIP1 (IntAct/BioGRID) [PMID 21653829]; TNRC6B (BioGRID) [PMID 29395067]; TOP3B (BioGRID) [PMID 24778252, 29395067, 34709727]; TP53 (IntAct/BioGRID) [PMID 21653829]; TPD52L2 (IntAct/BioGRID) [PMID 24981860]; TRAF2 (IntAct/BioGRID) [PMID 21653829]; TRAF7 (BioGRID) [PMID 33961781]; TRAP1 (IntAct/BioGRID) [PMID 21653829]; TRIM28 (BioGRID) [PMID 29955894]; TRIM3 (IntAct/BioGRID) [PMID 21653829]; TRIM31 (BioGRID) [PMID 34650049]; TRIM37 (BioGRID) [PMID 33194618]; TRIM56 (BioGRID) [PMID 36209117]; TRIM67 (BioGRID) [PMID 36215168]; TRIOBP (IntAct/BioGRID) [PMID 21653829, 33961781]; TRIP4 (BioGRID) [PMID 27684187]; TRPM1 (IntAct/BioGRID) [PMID 32296183]; TSN (IntAct/BioGRID) [PMID 21653829]; TSNAX (IntAct/BioGRID) [PMID 26496610].
FXR1 interacts with TTK (BioGRID) [PMID 29395067]; TTLL5 (IntAct/BioGRID) [PMID 21653829]; TUBA1C (IntAct/BioGRID) [PMID 26496610]; TUBB (IntAct/BioGRID) [PMID 21653829]; TUT4 (BioGRID) [PMID 29395067]; UBA6 (IntAct/BioGRID) [PMID 26496610]; UBAP2 (BioGRID) [PMID 24778252, 29395067]; UBAP2L (IntAct/BioGRID) [PMID 21653829, 24981860, 29395067, 31114027, 32296183, 888800001017]; UBP1 (IntAct/BioGRID) [PMID 21653829]; UCHL3 (BioGRID) [PMID 30559450]; UFL1 (BioGRID) [PMID 32807901]; UPF1 (BioGRID) [PMID 29395067]; UPF2 (BioGRID) [PMID 29395067]; UPF3B (BioGRID) [PMID 29395067]; USP10 (BioGRID) [PMID 29395067, 32382008]; USP11 (BioGRID) [PMID 33567341]; USP14 (BioGRID) [PMID 30425250]; USP7 (BioGRID) [PMID 36243803]; UXS1 (IntAct/BioGRID) [PMID 21653829]; VCL (BIND) [PMID 15163412]; VCP (BioGRID) [PMID 35562734]; VIM (IntAct/BioGRID) [PMID 21653829]; VPS51 (IntAct/BioGRID) [PMID 21653829]; VWF (IntAct/BioGRID) [PMID 21653829]; WASH6P (IntAct/BioGRID) [PMID 21653829].
FXR1 interacts with WDR5 (BioGRID) [PMID 33022573]; WDR62 (DIP) [PMID 26297806]; WDR76 (BioGRID) [PMID 25817432]; WDR77 (BioGRID) [PMID 28977470]; WEE2-AS1 (BioGRID) [PMID 36123327]; WRNIP1 (IntAct/BioGRID) [PMID 21653829]; WWP2 (BioGRID) [PMID 31048545]; XPC (IntAct) [PMID 34591642]; YAP1 (BioGRID) [PMID 35989368]; YBX1 (IntAct) [PMID 25497084]; YES1 (IntAct/BioGRID) [PMID 32296183]; YTHDF1 (BioGRID) [PMID 29395067]; YTHDF2 (BioGRID) [PMID 29395067]; YTHDF3 (BioGRID) [PMID 29395067]; YWHAG (IntAct/BioGRID) [PMID 36931259]; YWHAH (IntAct/BioGRID) [PMID 36931259]; YY1AP1 (IntAct/BioGRID) [PMID 21653829]; ZBTB10 (BioGRID) [PMID 30629181]; ZBTB18 (IntAct) [PMID 35800763]; ZBTB2 (BioGRID) [PMID 33301849]; ZBTB3 (BioGRID) [PMID 33961781]; ZBTB38 (BioGRID) [PMID 29490077]; ZC3H7A (BioGRID) [PMID 29395067]; ZC3H7B (BioGRID) [PMID 29395067]; ZC3HAV1 (BioGRID) [PMID 29395067].
FXR1 interacts with ZFTRAF1 (IntAct/BioGRID) [PMID 21653829]; ZMAT2 (IntAct/BioGRID) [PMID 32296183]; ZNF212 (IntAct/BioGRID) [PMID 21653829]; ZNF417 (IntAct/BioGRID) [PMID 32296183]; ZNF423 (IntAct/BioGRID) [PMID 21653829]; ZNF438 (IntAct/BioGRID) [PMID 32296183]; ZNF512 (IntAct/BioGRID) [PMID 28514442]; ZNF598 (BioGRID) [PMID 29395067]; ZNF71 (IntAct/BioGRID) [PMID 32296183]; ZNF821 (IntAct/BioGRID) [PMID 21653829]; ZRANB1 (BioGRID) [PMID 35944360].
FXR1 is in a complex with AGO2 (CORUM) [PMID 17382880].